GO term: phosphatase activity
Species: Candida parapsilosis CDC317
Database: Gene Ontology annotations
Description: Catalysis of the hydrolysis of a phosphoric monoester, releasing a phosphate.
Identifier: GO:0016791
Synonyms: phosphoric monoester hydrolase activity
Parent terms: is a phosphoric ester hydrolase activity
Child terms with annotated genes: phosphoprotein phosphatase activity (13); nucleotidase activity (2); phosphoglycolate phosphatase activity (1); carbohydrate phosphatase activity (1); thiamine phosphate phosphatase activity (1); acireductone synthase activity (1); inositol phosphate phosphatase activity (3); phosphatidylinositol phosphate phosphatase activity (2)
Aspect: molecular function
Evidence codes: IEA electronic annotation

Genes annotated directly: enables, IEA (17):
CPAR2_303440 CPAR2_400570 CPAR2_402570 CPAR2_406530 CPAR2_502860 CPAR2_503330 CPAR2_600500 CPAR2_703270 CPAR2_804230 CPAR2_804250 FBP1 INP51 OCA1 PHO113 PHO114 SAC1 SIW14

Further genes annotated to more specific terms (20):
- CDC14 (phosphoprotein phosphatase)
- CMP1 (calcineurin catalytic subunit A)
- CPAR2_100420 (polyphosphatase)
- CPAR2_105390 (triacylglycerol lipase)
- CPAR2_208420 (uncharacterized protein)
- CPAR2_210240 (putative acireductone synthase)
- CPAR2_402520 (phosphatase)
- CPAR2_501760 (uncharacterized protein)
- CPAR2_603180 (uncharacterized protein)
- CPAR2_807960 (protein serine/threonine phosphatase)
- LTP1 (tyrosine protein phosphatase)
- MIH1 (putative tyrosine protein phosphatase)
- PHO100 (Pho100p)
- PHO15 (4-nitrophenylphosphatase)
- PPH21 (phosphoprotein phosphatase 2A catalytic subunit)
- PTP2 (tyrosine protein phosphatase)
- SIT4 (type 2A-related serine/threonine-protein phosphatase)
- TEP1 (putative phosphatidylinositol-3,4,5-trisphosphate 3-phosphatase)
- TPS2 (trehalose-phosphatase)
- YVH1 (tyrosine protein phosphatase)
